Organism: Mus musculus
Source: miEAA, GO Annotations indirect mature

microRNAs (8):
mmu-miR-124-3p, mmu-miR-129-5p, mmu-miR-182-5p, mmu-miR-19b-3p, mmu-miR-301b-3p, mmu-miR-7b-5p, mmu-miR-9-5p, mmu-miR-96-5p

microRNA set: galactose metabolic process (GO:0006012)
